RPLC
Escherichia coli K-12, Enrichr library PPI Hub Proteins

Set type: proteins that physically interact with the named protein or belong to its complex
Resource: http://amp.pharm.mssm.edu/X2K

Genes (154):
ihfB, rplJ, mnmE, hslV, holD, rapA, topB, cspC, pyrH, hfq, rpsC, abpB, yjgA, spoT, kdsA, nfi, yejF, rhlB, malP, clpB, lpxD, ybeZ, rlhA, prs, tig,
yhfX, xisE, nfuA, ybjX, holB, sfsA, fkpB, priC, holC, yihI, nusA, uvrC, infC, plsB, murR, mreB, rpoC, rne, der, rluB, rpsE, menB, ulaR, dnaE, fis,
dnaA, yacL, patZ, secD, mukB, nusB, yibL, cspB, dsbG, topA, clpP, rho, secA, fimB, rlmN, hslU, srlR, rplS, prmB, caiF, rsmH, ybgC, rluC, rplB, thrS,
tgt, rnr, ihfA, cbpA, rtcB, dcm, lon, selB, clpA, yneG, greB, rfaD, aidB, leuS, rcsB, rlmL, coaD, rpsG, rlmJ, cca, rplD, FTRC, ribD, pssA, ribE,
rplQ, rsmB, mdh, cspE, dnaK, trmB, rpoA, dtd, rppH, ssb, rlmB, rnpA, accA, yciH, yhbY, dcyD, crp, rhlE, fabZ, hslO, ispA, arfB, cspD, rcsA, deaD,
rpoH, rsgA, ygcP, helD, rlmE, hupB, sucA, hofQ, paaX, cspG, cspA, trpS, rpmA, cedA, rplW, ybhK, yfiF, hemB, uvrD, lpxA, ffh, accC, mcbR, trkA, cadA,
infB, xseA, ppa, ybcJ
